# establishment of protein localization to chromosome

Organism: Caenorhabditis elegans
Source: Gene Ontology annotations
Aspect: biological process
Evidence codes: IMP mutant phenotype; TAS traceable author statement

The directed movement of a protein to a specific location on a chromosome.

Genes annotated directly (2):
- hcp-3 (Histone H3-like centromeric protein hcp-3): involved in, IMP (has input hcp-4; happens during WBls:0000006; happens during mitotic cell cycle) PMID:11402065; TAS (has input klp-7; happens during WBls:0000006; happens during mitotic cell cycle; has input bub-1) PMID:11402065
- hcp-4 (HoloCentric chromosome binding Protein): involved in, IMP (has input klp-7; happens during WBls:0000006; happens during mitotic cell cycle; has input bub-1) PMID:11402065

Further genes annotated to more specific terms (2):
lron-7, scc-2

Identifier: GO:0070199
Synonyms: establishment of protein localisation to chromosome
Parent terms: is a establishment of protein localization to organelle
Child terms with annotated genes: establishment of protein localization to chromatin (2)
